# potassium ion export across plasma membrane

Organism: Sus scrofa
Source: Gene Ontology annotations
Aspect: biological process
Evidence codes: IBA biological aspect of ancestor; IEA electronic annotation

The directed movement of potassium ions from inside of a cell, across the plasma membrane and into the extracellular region.

Genes annotated directly (7):
- KCNE1 (potassium voltage-gated channel subfamily E regulatory subunit 1): involved in, IBA; IEA
- KCNT2 (potassium sodium-activated channel subfamily T member 2): involved in, IEA
- KCNE4 (potassium voltage-gated channel subfamily E regulatory subunit 4): involved in, IBA
- KCNH2 (potassium voltage-gated channel subfamily H member 2): involved in, IEA
- KCNE5 (potassium voltage-gated channel subfamily E regulatory subunit 5): involved in, IBA
- KCNQ1 (potassium voltage-gated channel subfamily Q member 1): involved in, IEA
- KCNE2 (potassium voltage-gated channel subfamily E regulatory subunit 2): involved in, IBA; IEA

Identifier: GO:0097623
Synonyms: potassium export across plasma membrane; potassium ion export from cell
Parent terms: is a potassium ion transmembrane transport; is a export across plasma membrane
